Organism: Homo sapiens
Source: Enrichr library Azimuth 2023
Set type: marker genes of a cell type
Resource: https://azimuth.hubmapconsortium.org/

Genes (9):
ANGPTL6, BGN, COL3A1, COLEC11, CXCL12, CXCL14, DCN, ECM1, TLCD4

Gene list: Liver-L2-HSC
